# DIABLO

Organism: Homo sapiens
Source: miEAA, NPInter mature

microRNAs (18):
hsa-miR-140-3p hsa-miR-149-3p hsa-miR-154-3p hsa-miR-184 hsa-miR-302a-3p hsa-miR-302b-3p hsa-miR-302d-3p hsa-miR-30e-3p hsa-miR-3184-3p hsa-miR-328-3p hsa-miR-329-3p hsa-miR-340-5p hsa-miR-362-5p hsa-miR-370-3p hsa-miR-373-3p hsa-miR-423-5p hsa-miR-744-3p hsa-miR-876-5p
